Transcription factor: LMX1A (LIM homeobox transcription factor 1 alpha)
Species: Homo sapiens
Database: ChEA3 tissue library, ovary
Content: genes co-expressed with the factor in samples of this tissue

Co-expressed genes (300):
MYOCD, EYS, CATIP, BPIFA3, CD8B2, CWH43, DYNAP, MLIP, PRAMEF2, RP11-561O4.1, SLC6A3, SLAMF6, RAB6C, SLC39A12, KIF4B, ZAR1L, RNF212B, RP11-567O18.1, AC005255.6, ACE3P, AGBL2, VN2R3P, SNTG2, CENPIP1, XKR3,
RGS6, FSAF1, TERB1, PLEKHD1, CUZD1, TNPO1P3, MTCO1P25, DCSTAMP, OR4N1P, ITK, SPATA7, FBXW10, TTC23, RP13-177J6.4, RP11-206P5.1, ZNF549, CT45A11P, FRMPD1, ALOX12P1, SLAMF9, DSTNP4, OR10AB1P, DEFA10P, AC112198.1, CTD-2057J6.2,
RP11-277I20.3, RP11-635O16.1, DUSP28, RAC1P6, CNOT7P2, IGBP1P3, RALGPS1, NOC2LP2, RPL23AP93, BCO2, NAT8B, RP11-261C10.8, TBX5, ENO1P3, UTY, RP5-828K20.1, CTB-167G5.6, AC009274.6, UNC93B6, LILRB5, FOXR2, RP11-96L14.7, IGBP1P5, RBM22P1, KRT18P57,
SERPINB13, ABCB10P1, OR51G2, MSNP1, RHOT1P1, CTC-539A10.7, RP11-566K19.9, SPATA3, RP11-255B23.1, MRPL48P1, CCDC170, SUGT1P2, ENO1P2, OR7E101P, SLC19A4P, OR2V1, GJD4, SLC4A1, SLC13A1, KLHDC1, PTPN18, PALM2AKAP2, ZNF835, RP11-700P18.1, RP11-419M24.1,
GAPDHP75, EIF4A1P8, OR11H13P, DUX4L51, POMZP3, COL6A4P2, CFL1P2, OFD1P17, C11orf65, FRA10AC1, FSCB, AGAP7P, ADGRB3, SERPINE3, OR4A11P, ZNF669, RP11-357K9.2, SYN3, TRGC2, EGFLAM, PEX5L, NIM1K, KIR2DL1, SSUH2, DCDC2C,
CCDC116, RP11-497H16.5, HSPE1P27, COLQ, FAM90A27P, SEC14L6, VN1R1, MFAP1, HNRNPA1P68, QRSL1P3, NYX, CCDC141, EXD1, COLEC10, GLIPR1L2, RP11-609L23.2, AC007064.22, RP11-646E18.3, RFT1, RPS7P12, RP11-158D2.1, FCRL4, SLC26A8, RP11-336N8.2, RPLP2P1,
SLC4A9, FDPSP4, CTA-326K9.1, TPTEP1, RP11-262M14.2, RPL23AP32, RP11-679I18.4, SETP7, PKD1L1, CICP2, AC108059.4, AC009060.2, RPL23AP80, RP11-179A10.2, GJD2, SFR1P1, AC002075.4, TBX6, UBE2L4, MIX23P5, RP11-341D18.5, TAF9BP2, RP11-397J20.1, RP1-308E4.1, RPS27P29,
RP11-252I14.1, RPL12P21, SAP18P2, RP5-849H19.2, OR2AT4, RP11-123N4.4, CLEC2A, RPL23AP34, AC002310.10, ZNF711, EBAG9P1, RP11-227D13.2, HNRNPA3P1, RAD1P1, OR5P4P, RP11-611L7.2, AC005086.2, ZP4, MAN1C1, MGAT4EP, LYPLA2P2, DNAJC19P8, CLNS1AP1, KRT8P3, AC074141.1,
RP11-417N10.5, AC093106.6, HMGB1P27, CDCA4P1, GSTT4, RPL17P50, KPNA7, MSS51, MRLN, TMEM78, DSC1, TRBV5-6, ENAM, RP11-87O11.1, RP5-994D16.11, SETP1, ZNF676, SLITRK5, ANKRD36BP2, OR1I1, SNRPD1, KLHL2, GRM7, RCC2P7, ANKRD20A7P,
NCR3, EML6, HMGB3P8, UCN2, OR52N3P, SERF1A, NPAP1P2, RPL29P12, DRC7, RP11-393I2.2, AC011242.5, GABRA6, CKAP2L, CBX5P1, RALGPS2, KRTAP5-4, NAA16, TRIM5, YPEL2, TRIM7, ZNF544, RP11-534L20.4, PCDHB1, RPS27P23, RP11-578O24.2,
ACRBP, CUBN, RPL6P27, COL19A1, FAM74A4, AC000095.9, MTND5P11, KRT8P12, COL22A1, RPP14, CALHM5, OSTCP1, BMS1P8, VPS33A, HNRNPDLP2, CARD6, KDSR, CRIPTO, RP11-430C1.2, CTD-2049O17.1, TMEM253, IFNG, TMPRSS11BNL, RP11-30L15.4, EMBP1,
MNS1, STAP1, PLCL1, PDZRN4, PSPN, IL17RD, RP11-173G21.1, CEP57L1, PRR23C, LRRC74BNL, RP11-34P13.16, FMO2, RASGRF1, TSPO2, OGFOD1P1, CTD-2535L24.2, ZNF385C, C1orf146, NDUFA5P11, AC024560.3, TAS2R20, L1TD1, PLD1, TPM3P7, RP11-354K4.1
